chondrocyte activation
Danio rerio, Gene Ontology annotations

A change in the morphology or behavior of a chondrocyte resulting from exposure to an activating factor such as a cellular or soluble ligand. A chondrocyte is a polymorphic cell that forms cartilage.

Identifier: GO:0044566
Parent terms: is a cell activation
Aspect: biological process
Evidence codes: IMP mutant phenotype

Genes annotated directly (1):
- wls (Wnt ligand secretion mediator): acts upstream of or within, IMP PMID:27287801
